# alpha-1,3-galactosyltransferase activity

Organism: Rattus norvegicus
Source: Gene Ontology annotations
Aspect: molecular function
Evidence codes: IDA direct assay; ISO sequence orthology

Catalysis of the transfer of a galactose residue from a donor molecule, such as GDP-galactose or UDP-galactose, to an oligosaccharide, forming an alpha-(1->3) linkage.

Genes annotated directly (2):
- A3galt2 (alpha 1,3-galactosyltransferase 2): enables, IDA PMID:10854427; ISO
- Abo (ABO, alpha 1-3-N-acetylgalactosaminyltransferase and alpha 1-3-galactosyltransferase): enables, IDA PMID:12626403

Shown not to apply (1):
- A3galt2 : enables, ISO

Identifier: GO:0001962
Parent terms: is a galactosyltransferase activity
